Structure: developing vasculature of oviduct
Species: Mus musculus
Database: Alliance of Genome Resources curated wild-type expression
Identifier: EMAPA:31214
Parent terms: part of oviduct
Aspect: anatomical structure

Genes expressed here (1):
- Kdr (kinase insert domain protein receptor): (TS27, knock-in reporter) PMID:20848132
